GOBP_LIPID_LOCALIZATION
Mus musculus, MSigDB 2026.2.Mm, GO biological process

lipid localization

Exact source: GO:0010876

Members (496):
Gsk3b, Slc22a7, Scp2, Lipc, Pheta1, Yjefn3, Mfsd2a, Rab7, Npc1, Mup3, Apoc2, Pla2g10, Cideb, Pla2g5, Lipa, Abcb11, Angptl4, Tmem97, Anxa1, Atg2a, Apoc1, Galr1, Il1b, Nmur2, Acsl6,
Kcnk9, Serinc5, Srebf2, Spns1, Slc2a1, Pltp, Egf, Slc10a3, Zdhhc5, Edn1, Selenom, Star, Lpcat3, Apom, Apold1, Shh, Lhcgr, Atg9b, Apoc3, Clptm1l, Plekhj1, Agt, Slc27a2, Bmp6, Xkr6,
Pla2g2d, Sar1b, Slco1a7, Ano7, Prelid3a, Mup2, Ano4, Slc22a1, Slc43a3, Slc51b, Gltp, Ldlrap1, Hrh3, Acacb, Osbpl10, Rbp7, Fabp1, Nr1h3, Pip4k2a, Pitpnb, Cpt2, Lrp6, Slc27a6, Sirt1, Ppard,
Ikbke, Slc22a28, Dctn1, Smpd1, Slc22a19, Cyp2j5, Cln3, Pon1, Tmf1, Repin1, Prelid2, Slc22a27, Slc22a6, Stoml2, Kdm5b, Dennd5b, Psap, Rbp4, Fabp3, Stra6, Dbi, Ano9, Cyp19a1, Dgat1, Vapa,
Vdac2, Slc10a7, P2ry2, Mup5, Ace, Apod, Lrp1, Abcc2, Spp1, Abca12, Osbpl3, Ces1e, Abca15, Card6, Inhba, Abca9, Slc66a2, Prelid1, Msr1, Ehd1, Triap1, Apoa5, Pitpnm2, Mttp, Plscr4,
Npc2, Slco1a5, Comt, Hbp1, Plscr1, Nos2, Slc10a6, Pla2g12b, Abcg5, Spart, Apoe, Pla2g6, Tspo2, Fis1, Stra6l, Ttc39b, Drd3, Abca8a, Kcnq1, Acsl4, Nus1, Fasl, Vps51, Oc90, Tmem30a,
Esyt3, Vps13c, Gm2a, Slc10a5, Abca13, Plscr5, Oxt, Zc3h12a, Trem2, Osbpl8, Nmb, Nucb2, Nr1h2, Fabp2, Pla2g3, Apoa2, Kcnj8, Osbpl9, Eprs1, Crabp2, Slc22a2, Hrh2, Vps4b, Rps6kb1, C1qtnf1,
Abca4, Apob, Arl8b, Bltp1, Cidec, Pitpnm3, C2cd2l, Tmem63b, Pla2g1b, Cav1, Slc5a8, Prap1, Apof, Hnf1a, Pctp, Atp11a, Apol11a, Dab2, Gsk3a, Sgpp1, Atp9b, Fxn, Apol11b, Gltpd2, Ptpn2,
Ptch1, Naxe, Esyt2, Angptl3, Itgav, Mup1, Slc27a4, Gramd1b, Pparg, Gramd1c, Ces1g, Slc25a20, Atp8a2, Slco1a6, Cyp4f15, Abcc1, Apoa1, Arf1, Mapk3, Plekha8, Esyt1, Cftr, Plin5, Atp8b4, Cptp,
Vps54, Ceacam2, Vps53, Rbp1, Anxa2, Plin2, Gps2, Xrcc4, Osbpl11, Osbpl6, Taok3, Atp10b, Ano6, Slc22a29, Vstm2a, Stx12, Tmem30b, Slc10a2, Abca14, Nfkbia, Acsl3, Atp9a, Mfsd2b, Abcc3, Slc22a22,
Xkr7, Vps52, Soat2, Xkr9, Abca17, Pla2g7, Ceacam1, Nrg1, Asxl2, Nfkb1, Tspo, Asxl1, Tnfrsf11a, Abcd3, Tnfsf11, Spx, Scarb2, Sstr4, Slco1a1, Atp8b1, Abcg4, Ghrl, Slc51a, Wnk4, Snord60,
Osbpl1a, Slc25a17, Thbs1, Ucp3, Pitpna, Apol10b, Irak1, Fabp4, Cry1, Abcb1a, Retn, Lcat, Lyn, Ano5, P2rx7, Sec24a, Stard3, Lep, Akt1, Serac1, Cpt1b, Pdzd8, Vmp1, Vps13a, Stard3nl,
Serinc3, Relch, Abca2, Ntsr1, Prelid3b, Rilp, Bltp3b, Acsl5, Abca16, Scarb1, Igfbp3, Slc22a8, Zdhhc8, Serinc2, Kcnn4, Tmem135, Xkr4, Plscr3, Apol7a, Slc27a5, Il1a, Abca5, Crhr1, Ldlr, Stard4,
Abcg8, Apol7c, Aqp8, Slco1c1, Clstn3, Slc4a1, Spns2, Lypla1, Pla2g4a, Agtr1a, Fzd4, Stxbp1, Osbpl7, Pheta2, Gramd1a, Kiss1r, Aqp9, Fabp6, Mfn2, Tnfaip8l3, Runx1, Cert1, Pla2g12a, Erfe, Atp11c,
Nme4, Cry2, Mip, Atp11b, Proca1, Slc10a1, Ces1a, Vat1, Osbpl5, Plscr1l1, Etnppl, Apol8, Plin3, Lamtor1, Atp8b2, Arv1, Surf4, Plscr2, Osbpl2, Tmem30c, Xkr8, Lrp10, Slco4a1, Ptpn11, Fabp7,
Slco3a1, Lipg, C3, Fabp9, Pla2g2f, Apol9a, Hilpda, Osbp, Rpl36, Vps4a, Slco2b1, Slc10a4, Agtr2, Irs2, Syt1, Soat1, Commd1, Plekha3, Apobr, Abca8b, Vapb, Akt2, Avpr1b, Ptges, Myb,
Abcb4, Atg9a, Pcsk9, Mif, Acsl1, Ttpa, Adipoq, Map2k6, Drd4, Slco2a1, Fabp5, Bdkrb2, Mapk9, Ces1f, Slco1a4, Apol6, Abcd1, Apol7e, Rbp2, Crot, Pnpla8, Slco1b2, Gpihbp1, Ptgs2, Apol10a,
Atp10a, Syt7, Mup4, Slc22a30, Ecrg4, Ucp2, Pla2g2e, Gdf9, Abcc4, Ren1, Abcb1b, Drd2, Pitpnm1, Atp8b3, Abca3, Stard5, Ano3, Pitpnc1, Lbp, Apoa4, Fabp12, Pla2g2c, Tac1, Pmp2, Slco1a8,
Eepd1, Abca1, Abca6, Apoh, Mup11, Apol7b, Tmem41b, Plppr4, Npc1l1, Slc22a26, Abcg1, Atp8a1, Cidea, Syk, Tpcn2, Lrat, Apol9b, Spg11, Cd36, Crabp1, Atp5pf, Slc27a1, Abcd2, Abcd4, Pla2r1,
Atp8b5, Gal, Stard7, Tsku, Got2, Itgb3, Abca7, Nkx3-1, Crp, Washc1, Furin, Pla2g4f, Rft1, Atg2b, Lpl, Crh, Trpc5, Pomc, Ppara, Mpo, Slc27a3
